Disease: mitochondrial short-chain enoyl-CoA hydratase 1 deficiency
Species: Drosophila melanogaster
Database: Alliance of Genome Resources disease annotations
Description: A mitochondrial metabolism disease characterized by a spectrum of phenotypes including delayed psychomotor development, neurodegeneration, increased lactic acid, brain lesions in the basal ganglia, and dystonia that has material basis in homozygous or compound heterozygous mutation in the ECHS1 gene on chromosome 10q26.3.
Identifier: DOID:0070540
Synonyms: ECHS1D; ECHS1-RELATED CONDITION; ECHS1-RELATED DISORDERS
Parent terms: is a autosomal recessive disease; is a lipid metabolism disorder; is a Leigh disease; is a amino acid metabolic disorder
Evidence codes: IEA electronic annotation

Associated genes (1):
- Echs1 (Enoyl-CoA hydratase, short chain 1): implicated, CEA (TI{CRIMIC.TG4.1}Echs1<CR00484-TG4.1>) PMID:39727068 | implicated via orthology, IEA based on ECHS1 (Hsa), Echs1 (Mmu)
